Transcription factor: BARX1 (BARX homeobox 1)
Species: Homo sapiens
Database: ChEA3 tissue library, prostate
Content: genes co-expressed with the factor in samples of this tissue

Co-expressed genes (300):
FN1, KISS1R, CDY14P, CDY23P, IFI27, MAP9, BST2, CHST2, FPR3, PRYP3, OFD1P10Y, DLG2, PRY2, TPPP3, ELOCP11, ELOCP16, OFD1P9Y, USP9YP11, DAPL1, RP1-127L4.10, CRYBA4, ISX, ELOCP15, ELOCP8, CDY12P,
CDY13P, BRF2, LAS1L, RBMY1J, ETV4, F5, RP11-665E10.5, OFD1P13Y, CTD-2521M24.13, DDHD2, OFD1P12Y, GLO1, AC012362.3, AC007322.7, PARP9, NOX1, KLK14, RBMY2AP, EGF, RBMY1F, DDX60, RP11-229P13.27, TMEM45B, MTCO1P4, PHB1P7,
RP11-249L12.1, FNDC1, AC034198.7, GDF2, RP11-1134I14.6, RP1-261G23.4, FAM13A, OR10AH1P, SCGB2A2, LCE2C, PPP1R14BP5, OR9Q1, CTD-2197M16.1, RP3-492P14.2, HMHB1, ASPN, RP3-455E7.1, TRBV23-1, TRBJ2-7, LCN1, GIMAP3P, RPL23AP15, AC009947.2, RP3-344J20.1, OR52K1,
USP9YP19, SGCD, RP11-307I2.1, UBA52P5, TRPC2, OR2AT1P, OCM, RP11-89B16.2, INSIG2, FOXB2, SOD1P3, RP11-47A17.2, GOLGA2P1, RP11-383J24.2, AC104650.1, SLC46A2, RP11-252I14.1, GAS2L1P2, OR7E89P, C11orf42, H2AC25, AC009947.5, HSPA8P11, RP1-281H8.3, NPPB,
IFI44, CDY15P, GDF6, AC006483.5, OPN4, KRTAP5-9, HBB, FGF7P2, MAGEB17, RBM46, CHST1, RP11-641C17.3, TSPY12P, TSGA10IP, RP1-200G19.1, BBOX1, AC005154.8, RP11-507K13.6, RIGI, LY6H, RP11-276H19.4, CMPK2, XKRYP4, XKRYP5, IFIT1,
RP11-844G16.1, SCNN1B, TBATA, SLCO6A1, CICP22, RP11-427G18.1, ISG15, THBS2, OAS1, TBC1D3, RAPSN, OAS2, CLPS, RP11-341D18.5, RBMY1KP, H2AP, AC104304.4, PPM1AP1, CA4, RNF152P1, HERC6, HACD2, DSPP, CBLIF, ADGRF5,
HNRNPA1P65, HSFY7P, HSFY8P, UBE2E1, USP9YP12, NRN1, CFAP144P1, RP11-374M1.9, RP13-347D8.1, XKRX, RP11-369K16.1, AC000041.10, PHB1P5, SCT, PLPP5, MCCD1, SPDYE19P, ERLIN2, RP11-81B10.2, FAM219A, ZAR1, USP9YP30, WDR13, GDPD1, STAT1,
XKRYP6, TTC4P1, COL11A1, RP11-9E13.4, PLPBP, KLHL2P1, PMS2P6, SYTL5, SLC5A12, CTC-303L1.1, USP9YP17, CCIN, OR52N2, CTC-458A3.1, AC093698.1, RBMY2HP, CRTAC1, RP11-505O17.1, CYP26A1, EEF1GP8, PLOD1, RBMY2JP, SLC5A1, NMUR2, FRS3,
MS4A4A, TPD52, AC016694.2, ASH2L, RPL39P40, PFN2, TRBV21OR9-2, POLR2K, AC007274.2, TNFRSF11A, RP6-24A23.6, GAL3ST3, PPP1R12BP1, RPL30, RP11-665E10.1, RP11-79D8.2, OAS3, TRIQK, SPDYE17, LUZP6, COX6C, CA12, IFITM1, TRBV28, P2RY1,
IFT57, GPNMB, PLPP7, RP11-1036E20.7, PDE3A, GPIHBP1, USP18, MGAT5, HSFY6P, KRT8P41, RSAD2, USP9YP13, DTX3L, USP9YP26, LRRC15, CADPS2, SMPD4P1, LYPD6, TYR, RBMY2YP, ELOCP17, RP11-19N8.2, EGLN3, RGS3, RFTN1P1,
IFIT3, CD14, RIDA, GGTA1P, MARCO, MAPK8IP2, AC007274.5, IFI44L, RNF139, LOC401913, SNX16, MED30, TM2D2, OBP2A, MTCO1P9, PIP, POP1, H2AC9P, MSR1, RP11-80F22.8, AC105052.1, FMR1NB, NR0B1, FDCSP, AC087650.1,
MARCKS, PCDH12, HLA-DRB8, ZFAND1, TWIST1, PRAC1, TRBV26OR9-2, LRRIQ4, CYP2R1, SMIM3, IFIH1, SMYD3, TRGJP2, MTND2P33, SDC2, RP11-62H7.2, AC006033.22, PDK1, WDR45B, ANKRD34C, FOLR2, NLRP6, AC007967.3, CXADR, TRIM60P18
